immunodeficiency 59
Homo sapiens, Alliance of Genome Resources disease annotations

A B cell and dendritic cell deficiency characterized by granulocytopenia, B-cell and dentritic cell deficiency, recurrent septic infections of the respiratory tract, skin, and mucous membranes, and stress-induced hypoglycemia that has material basis in homozygous or compound heterozygous mutation in the HYOU1 gene on chromosome 11q23.3.

Identifier: DOID:0111974
Synonyms: granulocytopenia with immunoglobin abnormality; granulocytopenia with immunoglobulin abnormality; HYOU1-RELATED CONDITION; IMD59; immunodeficiency 59 and hypoglycemia
Parent terms: is a autosomal recessive disease; is a B cell and dendritic cell deficiency; is a agranulocytosis; is a agammaglobulinemia
Evidence codes: IAGP association of genotype and phenotype

Associated genes (1):
- HYOU1 (hypoxia up-regulated 1): implicated, IAGP
